DG(18:4(6Z,9Z,12Z,15Z)/20:5(5Z,8Z,11Z,14Z,17Z)/0:0)
Homo sapiens, Harmonizome dataset HMDB Metabolites of Enzymes

Link: http://www.hmdb.ca/metabolites/HMDB07346
Set type: metabolite
Association: protein-metabolite associations by manual literature curation
Measurement: association by literature curation

Genes (120):
SGMS1 PLCD3 PRKCE AGK PNLIPRP3 PLCE1 DGKG LIPF DGAT2L6 UNC13C PLCH1 CHN1 CDC42BPA ROCK1 AKAP13 CDS1 ROCK2 STAC3 PLCB2 PLCB3 DGKB PNPLA4 LIPE RASGRP4 RASGRP3
DGAT1 UNC13B CHN2 PLCB1 DGKI STAC PLCD4 KSR1 KSR2 PRKCD MYO9A PLCD1 PNLIP DGKZ TNS2 PLPP3 DAGLB PCYT1A RACGAP1 DGKH PLCG1 ARHGAP29 RASGRP2 PRKCA MOGAT1
PLPP1 CIT PRKD1 CDS2 PNPLA2 MOGAT3 DEF8 PDZD8 AWAT2 ARHGEF2 PLCG2 PNLIPRP1 PRKD3 UNC13A VAV2 CDC42BPG PRKD2 PLCB4 PRKCG MYO9B ARAF TRPC6 DAGLA PGS1 GMIP
PLEKHM1P1 PLEKHM1 PLCZ1 BRAF RASSF5 PLEKHM3 RASSF1 LIPG PNPLA3 LPL SGMS2 DGKA CHPT1 PRKCH MOGAT2 VAV1 DGKE DGKD STAC2 CDC42BPB SNTG1 DGKK RASGRP1 DGKQ LIPC
DGAT2 CEL PNLIPRP2 PLPP2 TRPC7 ARHGAP45 CDIPT PRKCZ RAF1 ARHGEF28 GAL3ST1 PLCH2 AWAT1 PRKCI VAV3 TRPC3 RAPGEF2 PRKCQ PRKCB PITPNM1
